Organism: Mus musculus
Source: miEAA, GO Annotations indirect mature

microRNAs (20):
mmu-miR-1187 mmu-miR-1198-5p mmu-miR-17-5p mmu-miR-329-3p mmu-miR-335-3p mmu-miR-340-5p mmu-miR-362-3p mmu-miR-425-5p mmu-miR-466a-5p mmu-miR-466d-5p mmu-miR-466e-5p mmu-miR-466f-3p mmu-miR-466i-3p mmu-miR-466i-5p mmu-miR-466k mmu-miR-466l-5p mmu-miR-466p-5p mmu-miR-467f mmu-miR-511-3p mmu-miR-669f-3p

microRNA set: positive regulation of macropinocytosis (GO:1905303)
